# PD 169316

Organism: Homo sapiens
Source: DSigDB
Evidence: PubChem bioassay activity

Targets (11):
- CBX1 (chromobox 1): Potency 31.6228 uM
- CYP3A4 (cytochrome P450 family 3 subfamily A member 4): Potency 0.1585 uM
- EHMT2 (euchromatic histone lysine methyltransferase 2): Potency 35.4813 uM
- GMNN (geminin DNA replication inhibitor): Potency 12.5893 uM
- KCNH2 (potassium voltage-gated channel subfamily H member 2): Potency 8.9125 uM
- MAPK1 (mitogen-activated protein kinase 1): Potency 19.9526 uM
- MAPT (microtubule associated protein tau): Potency 14.1254 uM
- MPHOSPH8 (M-phase phosphoprotein 8): Potency 22.3872 uM
- NFE2L2 (NFE2 like bZIP transcription factor 2): Potency 16.3601 uM
- NPSR1 (neuropeptide S receptor 1): Potency 7.9433 uM
- THPO (thrombopoietin): Potency 12.5893 uM
